Gene set: Microcephalic osteodysplastic primordial dwarfism type 1
Species: Homo sapiens
Database: Enrichr library Rare Diseases AutoRIF Gene Lists
Set type: genes associated with a disease
Resource: https://amp.pharm.mssm.edu/geneshot/

Genes (28):
- ARHGEF1 (Rho guanine nucleotide exchange factor 1)
- ARHGEF12 (Rho guanine nucleotide exchange factor 12)
- ATR (ATR checkpoint kinase)
- ATRIP (ATR interacting protein)
- CAST (calpastatin)
- CDC25B (cell division cycle 25B)
- CDK1 (cyclin dependent kinase 1)
- CENPL (centromere protein L)
- CHEK1 (checkpoint kinase 1)
- CLASP1 (cytoplasmic linker associated protein 1)
- DNM3 (dynamin 3)
- EFS (embryonal Fyn-associated substrate)
- EN2 (engrailed homeobox 2)
- HTR5A (5-hydroxytryptamine receptor 5A)
- MAP1B (microtubule associated protein 1B)
- MCPH1 (microcephalin 1)
- MMD (monocyte to macrophage differentiation associated)
- PCNT (pericentrin)
- POLE (DNA polymerase epsilon, catalytic subunit)
- PRKN (parkin RBR E3 ubiquitin protein ligase)
- RHO (rhodopsin)
- RHOA (ras homolog family member A)
- RNPC3 (RNA binding region (RNP1, RRM) containing 3)
- SAMHD1 (SAM and HD domain containing deoxynucleoside triphosphate triphosphohydrolase 1)
- SHH (sonic hedgehog signaling molecule)
- TELO2 (telomere maintenance 2)
- TREX1 (three prime repair exonuclease 1)
- UBC (ubiquitin C)
